detection of carbon dioxide
Sus scrofa, Gene Ontology annotations

The series of events in which a carbon dioxide stimulus is received by a cell and converted into a molecular signal.

Identifier: GO:0003031
Parent terms: is a detection of chemical stimulus
Aspect: biological process
Evidence codes: IEA electronic annotation

Genes annotated directly (1):
- A0A8W4FHF6: involved in, IEA
